Disease: marginal zone lymphoma
Species: Homo sapiens
Database: Alliance of Genome Resources disease annotations
Description: A B-cell lymphoma arising from the marginal zone of lymphoid tissues that is characterized by the presence of small to medium sized atypical lymphocytes.
Identifier: DOID:0050748
Synonyms: marginal zone B-cell lymphoma
Parent terms: is a B-cell lymphoma
Child terms with annotated genes: splenic marginal zone lymphoma (1); extranodal marginal zone lymphoma of mucosa-associated lymphoid tissue (4)
Evidence codes: IAGP association of genotype and phenotype

Associated genes (2):
- HLA-DQB1 (major histocompatibility complex, class II, DQ beta 1): implicated, IAGP PMID:16234023
- HLA-DQA1 (major histocompatibility complex, class II, DQ alpha 1): implicated, IAGP PMID:16234023

Further genes annotated to more specific terms (4):
BCL10 BIRC3 CD79B CXCR4
